GO term: positive regulation of 3'-UTR-mediated mRNA stabilization
Species: Canis lupus familiaris
Database: Gene Ontology annotations
Description: Any process that activates or increases the frequency, rate or extent of 3'-UTR-mediated mRNA stabilization.
Identifier: GO:1905870
Synonyms: positive regulation of 3'-untranslated region-mediated mRNA stabilization; up regulation of 3'-untranslated region-mediated mRNA stabilization; up regulation of 3'-UTR-mediated mRNA stabilization; up-regulation of 3'-untranslated region-mediated mRNA stabilization; up-regulation of 3'-UTR-mediated mRNA stabilization; upregulation of 3'-untranslated region-mediated mRNA stabilization
Parent terms: is a positive regulation of gene expression; is a regulation of 3'-UTR-mediated mRNA stabilization
Regulates: positively regulates 3'-UTR-mediated mRNA stabilization
Aspect: biological process
Evidence codes: IEA electronic annotation

Genes annotated directly (3):
- TENT4A (terminal nucleotidyltransferase 4A): involved in, IEA
- ELAVL4 (ELAV like RNA binding protein 4): involved in, IEA
- TENT4B (terminal nucleotidyltransferase 4B): involved in, IEA
